# integumentary system disease

Organism: Homo sapiens
Source: Harmonizome dataset DISEASES Experimental Gene-Disease Association Evidence Scores
Set type: disease
Association: gene-disease associations by integrating evidence from experimental studies
Measurement: genetic association by data aggregation from genome-wide association and other genetic association studies

A disease of anatomical entity that is located_in the integumentary system comprising the skin and its appendages. (Human Disease Ontology, DOID_16)

Genes (144):
AR, HLA-DQA2, UBLCP1, MICB, OR10A3, GLB1, BLK, IL12B, ANXA6, RAET1L, REV3L, ZNF365, CCDC80, NOTCH4, ULBP3, IL18R1, HLA-C, TRAF3IP2, PAX1, OVOL1, KCNH7, PRR23A, CTLA4, NEDD4, IL2RA,
HDAC9, ITPKC, FLG, VWA7, PSMA6, ERAP1, CAST, ICOS, TYK2, NOS2, HLA-DOB, FCGR2A, WHR1, TARDBP, LCE3C, MIA, CFB, SPPL2C, TNXB, ATF6B, EMSY, FBXL19, HLA-B, STAT2, MICA,
SETBP1, IL21, ACTL9, PUS10, SPATA2, ERBB3, LCE3A, CYP24A1, SUOX, POU5F1, DDX39B, IKZF4, PRORP, BLTP1, IL23R, CENPU, EHMT2, HLA-DQA1, KIF3A, RAB5B, CD40, BAG6, IFNLR1, CCDC88B, SKIC2,
HLA-A, ADAD1, FAM27E5, CDK2, BAD, IL2, ADO, STX17, REL, IER3, MUC21, PTPN2, TECRL, PSORS1C1, BCL2L11, SLC44A4, PRDX5, LY6G6C, MPIG6B, HYAL1, APOM, MED30, MUCL3, RNASEH2C, TNFAIP3,
FHIT, RPS26, DAB1, PRKRIP1, NAALADL2, ADAMTS20, IL13, NKX2-6, RPS6KA4, COG6, PREX2, C6orf15, RNF114, ZFHX3, DYTN, PELI1, STK32A, DACH1, OAF, ADIPOR2, PFKFB3, HSPA1L, LRRC32, PRRC2A, IRF2BPL,
SPTLC1, RASAL2, POLR3G, NELL1, PSKH2, ZNF521, PRKAR2B, RGS6, CLEC16A, BCL11A, NCF4, TSC1, ZNF407, IGHV2-70, BTBD1, BCL7C, MRPS22, PPM1L, CAMTA1
